# developmental and epileptic encephalopathy 65

Organism: Drosophila melanogaster
Source: Alliance of Genome Resources disease annotations
Evidence codes: IEA electronic annotation

A developmental and epileptic encephalopathy characterized by onset in the first months to years of life of various types of intractable seizures, severe to profound psychomotor developmental delay, and mild facial dysmorphism that has material basis in heterozygous mutation in the CYFIP2 gene on chromosome 5q33.

Associated genes (1):
- Cyfip (Cytoplasmic FMR1 interacting protein): implicated via orthology, IEA based on CYFIP2 (Hsa)

Identifier: DOID:0080430
Synonyms: CYFIP2-related condition; CYFIP2-RELATED NEURODEVELOPMENTAL DISORDER; DEE65; early infantile epileptic encephalopathy 65; EIEE65
Parent terms: is a early infantile epileptic encephalopathy; is a autosomal dominant disease; is a developmental and epileptic encephalopathy
